TRAIL receptor activity
Mus musculus, Gene Ontology annotations

Combining with the ligand TRAIL (tumor necrosis factor-related apoptosis-inducing ligand) and transmitting the signal from one side of the plasma membrane to the other to initiate apoptotic cell death.

Identifier: GO:0036463
Synonyms: tumor necrosis factor-related apoptosis-inducing ligand receptor
Parent terms: is a death receptor activity
Aspect: molecular function
Evidence codes: ISO sequence orthology

Genes annotated directly (1):
- Tnfrsf10b (tumor necrosis factor receptor superfamily, member 10b): enables, ISO
